# Veno-Occlusive Disease

Organism: Homo sapiens
Source: Rat Genome Database disease ontology annotations
Evidence codes: IAGP association of genotype and phenotype

Genes annotated directly (1):
- HLA-DQB1 (major histocompatibility complex, class II, DQ beta 1): IAGP PMID:18272668

Further genes annotated to more specific terms (11):
THBS1, MTHFR, OCLN, ASIP, GSTM1, HFE, SP110, CSF3, MMP9, HMOX1, ADAMTS13

Identifier: DOID:9004096
Synonyms: venoocclusive disease
Parent terms: is a vascular disease
Child terms with annotated genes: hepatic veno-occlusive disease (11)
